Organism: Danio rerio
Source: Alliance of Genome Resources disease annotations
Evidence codes: IEA electronic annotation

Associated genes (1):
- prpf3 (PRP3 pre-mRNA processing factor 3 homolog (yeast)): implicated via orthology, IEA based on PRPF3 (Hsa), Prpf3 (Mmu)

Disease: retinitis pigmentosa 18
A retinitis pigmentosa that has material basis in mutation in the PRPF3 gene on chromosome 1q21.
Identifier: DOID:0110356
Synonyms: PRPF3-related condition; PRPF3-RELATED DISORDERS; RP18
Parent terms: is a autosomal dominant disease; is a retinitis pigmentosa
